Organism: Arabidopsis thaliana
Source: Gene Ontology annotations
Aspect: biological process
Evidence codes: IMP mutant phenotype

Genes annotated directly (1):
- ATK1 (kinesin 1): acts upstream of or within, IMP PMID:11973272

GO term: anastral spindle assembly involved in male meiosis
The aggregation, arrangement and bonding together of a set of components to form the anastral spindle in male meiotic cells.
Identifier: GO:0009971
Parent terms: is a spindle assembly involved in male meiosis; is a anastral spindle assembly
